# BIOCARTA_STEM_PATHWAY

Organism: Homo sapiens
Source: MSigDB 2026.2.Hs, BioCarta pathways

Regulation of hematopoiesis by cytokines. The process of hematopoesis is regulated by various cytokines. The combination of cytokines stimulates the proliferation and/or differentiation of the various hematopoietic cell types. Bone marrow stromal cells are the major source of hematopoietic cytokines in the non-infecteous state. In the presence of infection, cytokines produced by activated macrophages and TH cells induce hematopoietic activity. The induction by cytokines results in rapid expansion of the population of white blood cells to fight infection. The specific cytokines that affect a step of cell differentiation are placed adjacent to the arrow representing that step. Lines with '?' indicate likely, but still hypothetical pathways.

Members (15):
CD8A, CSF3, IL5, IL3, CXCL8, IL2, IL6, EPO, IL11, CSF2, CD4, IL7, IL4, IL9, CSF1
